Organism: Homo sapiens
Source: miEAA, GO Annotations indirect mature

microRNAs (25):
- hsa-miR-6808-3p
- hsa-miR-6852-5p
- hsa-miR-618
- hsa-miR-4252
- hsa-miR-1-3p
- hsa-miR-670-3p
- hsa-miR-660-3p
- hsa-miR-6791-5p
- hsa-miR-4786-3p
- hsa-miR-1238-3p
- hsa-miR-124-3p
- hsa-miR-4292
- hsa-miR-486-5p
- hsa-miR-486-3p
- hsa-miR-335-5p
- hsa-miR-502-5p
- hsa-miR-4469
- hsa-miR-153-5p
- hsa-miR-4725-5p
- hsa-miR-504-5p
- hsa-miR-1470
- hsa-miR-7973
- hsa-miR-1915-5p
- hsa-miR-4667-3p
- hsa-miR-6841-3p

microRNA set: hydrolase activity, acting on glycosyl bonds (GO:0016798)
